Organism: Gallus gallus
Source: Gene Ontology annotations
Aspect: biological process
Evidence codes: IEA electronic annotation; ISS sequence or structural similarity

Genes annotated directly (2):
- FAM46C (family with sequence similarity 46 member C): involved in, ISS; IEA
- FAM60A (family with sequence similarity 60 member A): involved in, IEA; ISS

Genes annotated directly: involved in, IEA (13):
DLK1 DSP HES5B HESC JAG1 LOC693258 NOG NOG2 OVOL3 POU4F2 SOSTDC1 SUZ12 TWIST1

Further genes annotated to more specific terms (227):
CDK5RAP2, FOXA1, ADGRV1, CDC73, MYOCD, SIX3, GORASP1, YTHDF2, ZFPM2, ADAMTS7, PTCH1, RARA, PPP2CA, ANXA1, TRIO, PCM1, CHRD, HDAC7, TCF15, VEGFC, ZEB1, GDF5, SOX3, WNT2B, HEY1,
IRF1, EDNRB, APOA1, BMP2, MEIS2, ULK2, IGF2, A0A8V0XI19, RORB, DLX2, EPHB1, ZBTB7B, ULK1, FRS2, PTHLH, ASCL2, EGFR, TBX21, ABCA5, ASCL1, SOX6, SFRP1, FZD7, IHH, FOXO4,
GPR137B, WWTR1, PPARA, MAP2, DNMT1, GLI3, TBX3, RAPGEF2, USF3, NFATC1, RC3H2, BMP7, WDR61, NPHP3, INPP5D, TTPA, GPC1, KRT13, LIMD1, RANBP3L, PKP2, ID2, ADIPOR1, WISP1, IGF1,
LOC419074, HSPA9, EREG, ITGB3, SPRED1, ATOH1, RC3H1, SYT4, CCN3, MSTN, ZFP36L2, PTPRS, SMAD6, CHADL, CNTF, JAK3, PTBP1, ADAMTS12, SIX5, RIOX1, SOX9, FST, PTPN11, NBR1, NFE2L2,
DAAM2, PAF1, NOTCH1, NFATC3, RUNX3, RB1, GREM1, THY1, RFLNA, MEIS1, EPHA4, DAB2IP, IQCB1, SHH, MIXL1, CALR, FOXJ2, MSX1, LRP4, BHLHE41, HOOK3, LOXL3, PRICKLE1, TP53INP1, A0A8V0X885,
CTNNB1, CDK6, COL5A1, DIP2B, DLL1, TNFAIP6, IPO7, TSPAN18, LRRC17, TMEM131L, A0A8V0XY91, EXTL3, HNRNPU, REST, FBXO11, NFATC2, PCID2, EFEMP1, APPL2, USH2A, SIRT1, SIRT2, BMP4, PTK2B, LDB1,
LEO1, FBXW7, HOXA5, TMEM53, NOCT, FBN1, EPHA7, LRP5, GPR55, SFRP2, DISP3, PRTG, CNTN4, E2F1, ADIPOQ, SPRY1, MED1, CAV3, TRIB1, SEMA4D, ZC3H12A, MMP9, PDCD4, SHOC2, VASN,
LRP3, DIXDC1, SORL1, NKX3-2, FERMT2, FOXJ1, CTR9, A0A8V0YBI2, FOXA2, HES1, GDPD2, ZNF800, MYB, SOX2, GLIS1, MYC, LHX2, ZNF750, ITGAV, WEE2, FOXO1, RFLNB, SRSF6, FGF23, SOX11,
ZFPM1, TMEM182, NR1D1, WNT9A, TGFB2, TSKU, DSG2, DPF2, SPRY2, SDC4, QKI, ZADH2, A0A8V0ZBY8, OSR1, DTX1, B2M, SRA1, YAP1, ENPP1, NKX2-5, BHLHA15, SEMA3G, PTEN, LDLRAD4, CNTFR,
RBPMS2, GPER1

GO term: negative regulation of cell differentiation
Any process that stops, prevents, or reduces the frequency, rate or extent of cell differentiation.
Identifier: GO:0045596
Synonyms: down regulation of cell differentiation; down-regulation of cell differentiation; downregulation of cell differentiation
Parent terms: is a regulation of cell differentiation; is a negative regulation of cellular process; is a negative regulation of developmental process
Regulates: negatively regulates cell differentiation
Child terms with annotated genes: negative regulation of cell fate commitment (5); negative regulation of epithelial to mesenchymal transition (23); negative regulation of cell development (73); negative regulation of macrophage derived foam cell differentiation (5); negative regulation of epithelial cell differentiation (18); negative regulation of chondrocyte differentiation (15); negative regulation of fat cell differentiation (17); negative regulation of myeloid cell differentiation (27); negative regulation of myoblast differentiation (9); negative regulation of neuron differentiation (23); negative regulation of osteoblast differentiation (26); maintenance of animal organ identity (5); negative regulation of muscle cell differentiation (24); negative regulation of hematopoietic progenitor cell differentiation (9); negative regulation of endodermal cell differentiation (1); negative regulation of myofibroblast differentiation (4); negative regulation of cardiocyte differentiation (7); negative regulation of stem cell differentiation (11); negative regulation of skeletal muscle cell differentiation (6)
